Organism: Homo sapiens
Source: Enrichr library Rare Diseases AutoRIF ARCHS4 Predictions
Set type: genes associated with a disease
Resource: https://amp.pharm.mssm.edu/geneshot/

Genes (200):
ABCD1, ABHD12, ABR, ACADVL, ACO2, ACP2, ACP5, AGAP3, AGPAT3, AKT1S1, ALDH4A1, AMDHD2, ANAPC2, AP1B1, AP3D1, APH1A, APOE, ARF3, ARHGEF10L, ARHGEF11, ARL8A, ATF5, ATP1A1, ATP6V0C, ATRN,
ATXN7L3, BAG6, BCL3, BSG, C1orf115, C1QA, C1QC, C8B, CALM3, CAMTA2, CARM1, CD68, CD81, CDC42BPB, CEBPB, CENPB, CEP170B, CHMP4B, CLCN7, CLIP2, CLPTM1, CLUH, CREG1, CTSB, CTSD,
CTSL, CTSZ, CYFIP1, CYP27A1, DAGLA, DNAJB2, DNAJC5, DNM2, DOT1L, DVL1, EPB41L3, EPHX1, EPOP, ESRRA, FAM20C, FBXL19, FCGRT, FURIN, GAA, GAK, GAS7, GJB1, GLUD1, GM2A, GPT,
GRAMD4, GRINA, GRN, GSK3A, HEXB, ICAM1, IGSF8, ILRUN, INF2, INTS1, ITIH1, ITIH4, ITPK1, KIAA0930, KIAA2013, KIF1C, KLF16, LAMP1, LDHD, LGMN, LILRB4, LONP1, LYNX1, MAFG, MAN2B1,
MAOB, MAPKAPK2, MAT1A, MFN2, MGAT1, MGAT4B, MINK1, MOGS, MYO9B, NACC2, NAGLU, NCOR2, NCS1, NDRG2, NECTIN2, NELFB, NEURL4, NFE2L1, NFKB2, NINJ1, NOP9, NR1H3, NUCB1, OGDH, OGFR,
OSGIN1, PC, PCK2, PDXK, PFKFB3, PHRF1, PI4K2A, PIM3, PIP5K1C, PKD2L1, PLD3, PLEKHM2, PNPLA6, POR, PPARD, PPIF, PPP1R12C, PPP3R1, PPP6R2, PRKACA, PRPF19, PSAP, PTPA, PTPN23, RAB20,
RAB35, RAB5C, RAB7B, RAPGEF1, REXO1, RNASE1, RP5-966M1.6, RXRA, SBF1, SCAF1, SDF4, SDS, SEC16B, SELENOP, SIGLEC1, SIRPA, SLC15A3, SLC25A23, SLC27A4, SLC4A2, SLC66A2, SLCO2B1, SMG5, SPHK1, SPSB1,
SRC, SREBF2, STAB1, TAOK2, TBC1D9B, TEF, TICAM1, TMBIM1, TMEM127, TMEM259, TMEM51, TMEM63B, TNIP1, TOLLIP, TOM1, TPCN1, TRIP10, UPF1, USF2, VAC14, WBP2, WDR81, ZC3H7B, ZDHHC5, ZNF865

Set: Primary progressive aphasia
